Disease: autosomal dominant intellectual developmental disorder 34
Species: Rattus norvegicus
Database: Alliance of Genome Resources disease annotations
Description: An autosomal dominant intellectual developmental disorder that has material basis in an autosomal dominant mutation of the CERT1 gene on chromosome 5q13.3.
Identifier: DOID:0070064
Synonyms: autosomal dominant mental retardation 34; autosomal dominant non-syndromic intellectual disability 34; CERTRA syndrome; intellectual disability, autosomal dominant 34; MRD34; NEDHSF
Parent terms: is a autosomal dominant intellectual developmental disorder
Evidence codes: IEA electronic annotation

Associated genes (1):
- Cert1 (ceramide transporter 1): implicated via orthology, IEA based on CERT1 (Hsa), cert (Dme)
